# positive regulation of lysosomal protein catabolic process

Organism: Gallus gallus
Source: Gene Ontology annotations
Aspect: biological process
Evidence codes: IEA electronic annotation

Any process that activates or increases the frequency, rate or extent of lysosomal protein catabolic process.

Genes annotated directly (3):
- MARCHF2 (membrane associated ring-CH-type finger 2): involved in, IEA
- LAPTM5 (lysosomal protein transmembrane 5): involved in, IEA
- LRP1 (LDL receptor related protein 1): involved in, IEA

Identifier: GO:1905167
Synonyms: positive regulation of cellular protein breakdown in lysosome; positive regulation of cellular protein catabolic process in lysosome; positive regulation of cellular protein catabolism in lysosome; positive regulation of cellular protein degradation in lysosome; positive regulation of lysosomal protein catabolism; positive regulation of lysosomal protein degradation
Parent terms: is a positive regulation of protein catabolic process in the vacuole; is a regulation of lysosomal protein catabolic process
Regulates: positively regulates lysosomal protein catabolic process
